Cell type: T helper 17(Th17) cell, Intestine
Species: Homo sapiens
Database: CellMarker 2.0
Cell Ontology: CL:0000899
Papers: Deep Analysis of the Peripheral Immune System in IBD Reveals New Insight in Disease Subtyping and Response to Monotherapy or Combination Therapy. Cellular and molecular gastroenterology and hepatology 2021 (PMID 33813036) | Stem-like intestinal Th17 cells give rise to pathogenic effector T cells during autoimmunity. Cell 2021 (PMID 34875227) | Multiplexed single-cell analysis reveals prognostic and nonprognostic T cell types in human colorectal cancer. JCI insight 2022 (PMID 35192548)
Tissue: Intestine
Condition: normal

Marker genes (9):
- KLRB1 (killer cell lectin like receptor B1): experiment (PMID 35192548)
- SLAMF6 (SLAM family member 6): experiment (PMID 34875227)
- CD4 (CD4 molecule): experiment (PMID 34875227)
- IL-17A-GFP: experiment (PMID 34875227)
- CCR6 (C-C motif chemokine receptor 6): experiment (PMID 33813036)
- RORA (RAR related orphan receptor A): experiment (PMID 35192548)
- CXCR6 (C-X-C motif chemokine receptor 6): experiment (PMID 34875227, 35192548)
- TCRß: experiment (PMID 34875227)
- PTPRC (protein tyrosine phosphatase receptor type C): reported as CD45; experiment (PMID 34875227)
